microRNA set: CUUCACC
Species: Homo sapiens
Database: miEAA, miRBase Seed family mature

microRNAs (2):
- hsa-miR-412-3p
- hsa-miR-6754-3p
